Term: bipolar I disorder
Species: Homo sapiens
Database: DISEASES (Jensen lab), experiments channel; confidence from 1 to 5
Description: A bipolar disorder that is characterized by at least one manic or mixed episode.
Identifier: DOID:14042
Synonyms: autosomal manic-depressive psychosis; MAFD1; major affective disorder 1; MD1
Parent terms: is a bipolar disorder

Genes annotated directly: confidence 1, TIGA (59):
- ANK3 (ankyrin 3)
- BABAM2 (BRISC and BRCA1 A complex member 2)
- BANF1 (barrier to autointegration nuclear assembly factor 1)
- BORCS8 (BLOC-1 related complex subunit 8)
- CACNA1C (calcium voltage-gated channel subunit alpha1 C)
- CADM2 (cell adhesion molecule 2)
- CATSPER1 (cation channel sperm associated 1)
- CDAN1 (codanin 1)
- CST6 (cystatin E/M)
- CYC1 (cytochrome c1)
- DAGLA (diacylglycerol lipase alpha)
- DCLK3 (doublecortin like kinase 3)
- EIF1AD (eukaryotic translation initiation factor 1A domain containing)
- EXOSC4 (exosome component 4)
- FADS1 (fatty acid desaturase 1)
- FADS2 (fatty acid desaturase 2)
- FADS3 (fatty acid desaturase 3)
- FEN1 (flap structure-specific endonuclease 1)
- GAL3ST3 (galactose-3-O-sulfotransferase 3)
- GPAA1 (glycosylphosphatidylinositol anchor attachment 1)
- GRINA (glutamate ionotropic receptor NMDA type subunit associated protein 1)
- HAPLN4 (hyaluronan and proteoglycan link protein 4)
- ITIH1 (inter-alpha-trypsin inhibitor heavy chain 1)
- ITIH3 (inter-alpha-trypsin inhibitor heavy chain 3)
- ITIH4 (inter-alpha-trypsin inhibitor heavy chain 4)
- KLC2 (kinesin light chain 2)
- MAD1L1 (mitotic arrest deficient 1 like 1)
- MAU2 (MAU2 sister chromatid cohesion factor)
- MEF2B (myocyte enhancer factor 2B)
- MRM2 (mitochondrial rRNA methyltransferase 2)
- MRPL33 (mitochondrial ribosomal protein L33)
- MUSTN1 (musculoskeletal, embryonic nuclear protein 1)
- MYRF (myelin regulatory factor)
- NCAN (neurocan)
- NEK4 (NIMA related kinase 4)
- NMB (neuromedin B)
- NR2C2AP (nuclear receptor 2C2 associated protein)
- OPLAH (5-oxoprolinase, ATP-hydrolysing)
- PACS1 (phosphofurin acidic cluster sorting protein 1)
- PARP10 (poly(ADP-ribose) polymerase family member 10)
- PLEC (plectin)
- RAB3IL1 (RAB3A interacting protein like 1)
- RASGRP1 (RAS guanyl releasing protein 1)
- RBKS (ribokinase)
- RFXANK (regulatory factor X associated ankyrin containing protein)
- SEC11A (SEC11 homolog A, signal peptidase complex subunit)
- SF3B2 (splicing factor 3b subunit 2)
- SFMBT1 (Scm like with four mbt domains 1)
- SHARPIN (SHANK associated RH domain interactor)
- SPATC1 (spermatogenesis and centriole associated 1)
- STARD9 (StAR related lipid transfer domain containing 9)
- STIMATE (STIM activating enhancer)
- SUGP1 (SURP and G-patch domain containing 1)
- TM6SF2 (transmembrane 6 superfamily member 2)
- TMEM258 (transmembrane protein 258)
- TRANK1 (tetratricopeptide repeat and ankyrin repeat containing 1)
- TTBK2 (tau tubulin kinase 2)
- WDR73 (WD repeat domain 73)
- ZSCAN2 (zinc finger and SCAN domain containing 2)
